# PPAR signaling pathway

Organism: Mus musculus
Source: Enrichr library KEGG 2019 Mouse
Set type: genes taking part in a curated pathway
Resource: https://www.kegg.jp/

Genes (85):
- Pltp (phospholipid transfer protein)
- Fabp3 (fatty acid binding protein 3, muscle and heart)
- Me1 (malic enzyme 1, NADP(+)-dependent, cytosolic)
- Ucp1 (uncoupling protein 1 (mitochondrial, proton carrier))
- Cpt1c (carnitine palmitoyltransferase 1c)
- Mmp1a (matrix metallopeptidase 1a (interstitial collagenase))
- Slc27a6 (solute carrier family 27 (fatty acid transporter), member 6)
- Slc27a4 (solute carrier family 27 (fatty acid transporter), member 4)
- Pck1 (phosphoenolpyruvate carboxykinase 1, cytosolic)
- Dbi (diazepam binding inhibitor)
- Acsl3 (acyl-CoA synthetase long-chain family member 3)
- Cpt2 (carnitine palmitoyltransferase 2)
- Acsl5 (acyl-CoA synthetase long-chain family member 5)
- Gk (glycerol kinase)
- Acaa1a (acetyl-Coenzyme A acyltransferase 1A)
- Olr1 (oxidized low density lipoprotein (lectin-like) receptor 1)
- Pck2 (phosphoenolpyruvate carboxykinase 2 (mitochondrial))
- Cpt1b (carnitine palmitoyltransferase 1b, muscle)
- Cd36 (CD36 molecule)
- Sorbs1 (sorbin and SH3 domain containing 1)
- Cyp4a31 (cytochrome P450, family 4, subfamily a, polypeptide 31)
- Hmgcs2 (3-hydroxy-3-methylglutaryl-Coenzyme A synthase 2)
- Cyp7a1 (cytochrome P450, family 7, subfamily a, polypeptide 1)
- Adipoq (adiponectin, C1Q and collagen domain containing)
- Ppard (peroxisome proliferator activator receptor delta)
- Pdpk1 (3-phosphoinositide dependent protein kinase 1)
- Plin2 (perilipin 2)
- Angptl4 (angiopoietin-like 4)
- Nr1h3 (nuclear receptor subfamily 1, group H, member 3)
- Plin4 (perilipin 4)
- Acsbg3 (acyl-CoA synthetase bubblegum family member 3)
- Apoa1 (apolipoprotein A-I)
- Slc27a5 (solute carrier family 27 (fatty acid transporter), member 5)
- Ubc (ubiquitin C)
- Plin1 (perilipin 1)
- Mmp1b (matrix metallopeptidase 1b (interstitial collagenase))
- Slc27a2 (solute carrier family 27 (fatty acid transporter), member 2)
- Acox2 (acyl-Coenzyme A oxidase 2, branched chain)
- Apoc3 (apolipoprotein C-III)
- Fabp7 (fatty acid binding protein 7, brain)
- Cpt1a (carnitine palmitoyltransferase 1a, liver)
- Apoa2 (apolipoprotein A-II)
- Scd4 (stearoyl-coenzyme A desaturase 4)
- Ehhadh (enoyl-Coenzyme A, hydratase/3-hydroxyacyl Coenzyme A dehydrogenase)
- Ppara (peroxisome proliferator activated receptor alpha)
- Fabp5 (fatty acid binding protein 5, epidermal)
- Scd2 (stearoyl-Coenzyme A desaturase 2)
- Fabp4 (fatty acid binding protein 4, adipocyte)
- Plin5 (perilipin 5)
- Fabp2 (fatty acid binding protein 2, intestinal)
- Rxrb (retinoid X receptor beta)
- Cyp4a12b (cytochrome P450, family 4, subfamily a, polypeptide 12B)
- Scd3 (stearoyl-coenzyme A desaturase 3)
- Cyp4a32 (cytochrome P450, family 4, subfamily a, polypeptide 32)
- Acadm (acyl-Coenzyme A dehydrogenase, medium chain)
- Acadl (acyl-Coenzyme A dehydrogenase, long-chain)
- Acsl6 (acyl-CoA synthetase long-chain family member 6)
- Cyp4a30b (cytochrome P450, family 4, subfamily a, polypeptide 30b)
- Acsbg2 (acyl-CoA synthetase bubblegum family member 2)
- Acox1 (acyl-Coenzyme A oxidase 1, palmitoyl)
- Cyp27a1 (cytochrome P450, family 27, subfamily a, polypeptide 1)
- Cyp4a10 (cytochrome P450, family 4, subfamily a, polypeptide 10)
- Acsbg1 (acyl-CoA synthetase bubblegum family member 1)
- Cyp4a29 (cytochrome P450, family 4, subfamily a, polypeptide 29)
- Rxra (retinoid X receptor alpha)
- Apoa5 (apolipoprotein A-V)
- Cyp4a14 (cytochrome P450, family 4, subfamily a, polypeptide 14)
- Acsl1 (acyl-CoA synthetase long-chain family member 1)
- Cyp8b1 (cytochrome P450, family 8, subfamily b, polypeptide 1)
- Scp2 (sterol carrier protein 2, liver)
- Lpl (lipoprotein lipase)
- Acox3 (acyl-Coenzyme A oxidase 3, pristanoyl)
- Fabp1 (fatty acid binding protein 1, liver)
- Cyp4a12a (cytochrome P450, family 4, subfamily a, polypeptide 12a)
- Gk2 (glycerol kinase 2)
- Slc27a1 (solute carrier family 27 (fatty acid transporter), member 1)
- Scd1 (stearoyl-Coenzyme A desaturase 1)
- Fabp6 (fatty acid binding protein 6)
- Acsl4 (acyl-CoA synthetase long-chain family member 4)
- Pparg (peroxisome proliferator activated receptor gamma)
- Rxrg (retinoid X receptor gamma)
- Ilk (integrin linked kinase)
- Fads2 (fatty acid desaturase 2)
- Aqp7 (aquaporin 7)
- Acaa1b (acetyl-Coenzyme A acyltransferase 1B)
